Organism: Homo sapiens
Source: Harmonizome dataset PFOCR Pathway Figure Associations 2024
Set type: pathway
Association: protein-pathway associations extracted from figures in published literature
Measurement: association by literature curation

Genes (12):
ACLY, ACOX1, ACSL1, EGFL8, FASN, GLS2, LRP11, LRP6, PANK3, PDK4, PDPR, PISD

Gene list: PMC1978064__F4
MiR-103/107 and PANKs may constitute coordinated transcription units with synergistic cellular effects concerning cellular acetyl-CoA levels and other metabolic pathway elements (Pathway Figure Optical Character Recognition, )
Study: PMC1978064
Link: https://pfocr.wikipathways.org/figures/PMC1978064__F4.html
